Compound: Methysergide maleate
Species: Homo sapiens
Database: DSigDB
Evidence: PubChem bioassay activity

Targets (24):
- HCRTR1 (hypocretin receptor 1)
- CASP6 (caspase 6): AC50_uM 11.66 uM
- PABPC1 (poly(A) binding protein cytoplasmic 1)
- PSIP1 (PC4 and SRSF1 interacting protein 1)
- ESR2 (estrogen receptor 2)
- MAPT (microtubule associated protein tau): Potency 25.1189 uM
- MAP4K2 (mitogen-activated protein kinase kinase kinase kinase 2)
- PRMT1 (protein arginine methyltransferase 1)
- BCL2L1 (BCL2 like 1)
- DRD2 (dopamine receptor D2)
- DRD1 (dopamine receptor D1)
- APAF1 (apoptotic peptidase activating factor 1)
- GSTO1 (glutathione S-transferase omega 1)
- PREPL (prolyl endopeptidase like)
- RAD54L (RAD54 like)
- GAPDH (glyceraldehyde-3-phosphate dehydrogenase)
- HTR1A (5-hydroxytryptamine receptor 1A): EC50 1.075 uM
- MCL1 (MCL1 apoptosis regulator, BCL2 family member)
- EHMT2 (euchromatic histone lysine methyltransferase 2): Potency 5.6234 uM; Potency 14.1254 uM
- DRD3 (dopamine receptor D3)
- TDP2 (tyrosyl-DNA phosphodiesterase 2)
- PADI4 (peptidyl arginine deiminase 4)
- MAP3K3 (mitogen-activated protein kinase kinase kinase 3)
- HTR5A (5-hydroxytryptamine receptor 5A)
